HDX (Homo sapiens): relations recorded in curated interaction databases

HDX interacts with BOLA1 (IntAct/BioGRID) [PMID 32296183]; BOLA2 (BioGRID) [PMID 32296183]; BOLA2B (BioGRID) [PMID 32296183]; CCDC57 (IntAct/BioGRID) [PMID 32296183]; CCND1 (BioGRID) [PMID 21654808]; CTBP1 (IntAct) [PMID 31041561]; CTNNA3 (IntAct/BioGRID) [PMID 32296183]; CYLD (BioGRID) [PMID 27591049]; FHL5 (IntAct/BioGRID) [PMID 32296183]; GCC1 (IntAct/BioGRID) [PMID 32296183]; ITSN1 (BioGRID) [PMID 32203420]; LMO1 (IntAct/BioGRID) [PMID 32296183]; LNX1 (IntAct/BioGRID) [PMID 32296183]; MAPT (IntAct) [PMID 35063084]; MID2 (IntAct/BioGRID) [PMID 32296183]; NANOG (BioGRID) [PMID 26687479]; PML (BioGRID) [PMID 34795231]; POLR1C (IntAct/BioGRID) [PMID 32296183]; POLR1E (IntAct) [PMID 17353931]; PRMT1 (BioGRID) [PMID 34728620]; RTN4IP1 (IntAct/BioGRID) [PMID 32296183]; SUFU (IntAct/BioGRID) [PMID 20211142, 32296183]; TSGA10 (IntAct/BioGRID) [PMID 32296183]; TTC5 (IntAct/BioGRID) [PMID 32296183]; UBE2M (BioGRID) [PMID 28581483].
HDX interacts with YWHAE (BioGRID) [PMID 20462248]; ZBTB16 (IntAct/BioGRID) [PMID 20211142].